microRNA set: negative regulation of osteoblast proliferation (GO:0033689)
Species: Mus musculus
Database: miEAA, GO Annotations indirect mature

microRNAs (74):
mmu-miR-493-3p, mmu-miR-3473c, mmu-let-7b-5p, mmu-miR-202-3p, mmu-miR-138-5p, mmu-miR-466e-5p, mmu-miR-205-5p, mmu-miR-3089-3p, mmu-miR-1894-5p, mmu-miR-98-5p, mmu-miR-23b-3p, mmu-miR-34a-5p, mmu-miR-1943-5p, mmu-miR-1897-3p, mmu-miR-410-3p, mmu-miR-3098-3p, mmu-let-7d-5p, mmu-miR-741-3p, mmu-miR-3108-5p, mmu-miR-16-5p, mmu-let-7i-5p, mmu-miR-140-5p, mmu-miR-5128, mmu-miR-181a-5p, mmu-miR-204-5p,
mmu-miR-3473a, mmu-miR-669b-5p, mmu-miR-3105-3p, mmu-miR-195a-5p, mmu-let-7f-5p, mmu-let-7c-5p, mmu-miR-15a-5p, mmu-let-7e-5p, mmu-miR-1961, mmu-miR-194-5p, mmu-miR-449a-5p, mmu-miR-185-5p, mmu-miR-466k, mmu-miR-1187, mmu-miR-3076-5p, mmu-miR-344d-3p, mmu-miR-1199-5p, mmu-miR-210-3p, mmu-miR-503-5p, mmu-miR-19b-3p, mmu-miR-344e-3p, mmu-miR-497a-5p, mmu-miR-375-3p, mmu-miR-9-5p, mmu-miR-136-5p,
mmu-miR-27b-3p, mmu-miR-466d-5p, mmu-miR-124-3p, mmu-miR-23b-5p, mmu-miR-429-3p, mmu-let-7g-5p, mmu-miR-466l-5p, mmu-miR-3474, mmu-let-7a-5p, mmu-miR-3072-3p, mmu-miR-340-5p, mmu-miR-324-3p, mmu-miR-24-3p, mmu-miR-1904, mmu-miR-7b-5p, mmu-miR-335-3p, mmu-miR-466i-5p, mmu-miR-692, mmu-miR-466a-5p, mmu-miR-455-3p, mmu-miR-466p-5p, mmu-miR-27a-3p, mmu-miR-712-5p, mmu-miR-882
